methylglyoxal reductase (NADPH) (acetol producing) activity
Sus scrofa, Gene Ontology annotations

Catalysis of the reaction: hydroxyacetone + NADP+ = H+ + methylglyoxal + NADPH.

Identifier: GO:1990002
Synonyms: methylglyoxal reductase (NADPH-dependent, acetol producing)
Parent terms: is a oxidoreductase activity, acting on the CH-OH group of donors, NAD or NADP as acceptor
Aspect: molecular function
Evidence codes: IEA electronic annotation; ISS sequence or structural similarity

Genes annotated directly (1):
- AKR1A1 (aldo-keto reductase family 1 member A1): enables, ISS; IEA
